Organism: Caenorhabditis elegans
Source: WormBase phenotype annotations
Further genes annotated only to more specific terms: 1976

Genes whose perturbation gives this phenotype (9):
- hlh-1 (Myoblast determination protein 1 homolog): (allele) WBPaper00064214
- dpy-9 (Nematode cuticle collagen N-terminal domain-containing protein): (allele) WBPaper00064435
- dpy-3 (Nematode cuticle collagen N-terminal domain-containing protein): (allele) WBPaper00064435
- cin-4 (DNA topoisomerase-like protein cin-4): (RNAi) WBPaper00065997
- capg-2 (CAP-G condensin subunit): (RNAi) WBPaper00065997
- dpy-7 (Cuticle collagen dpy-7): (allele) WBPaper00064435
- met-2 (Histone-lysine N-methyltransferase met-2): (RNAi) WBPaper00065997
- skn-1 (BZIP domain-containing protein;Protein skinhead-1): (allele) WBPaper00046755
- top-2 (DNA topoisomerase 2 top-2): (RNAi) WBPaper00065997

Phenotype: gene expression level abnormal
Animals exhibit abnormal gene expression levels, compared to control.
Identifier: WBPhenotype:0002575
Parent terms: is a gene expression variant
Child terms with annotated genes: gene expression level reduced (96); gene expression level high (69); level of transgene expression variant (1929)
